NPR2 (natriuretic peptide receptor 2)
Homo sapiens, KEA3, Cheng.KSIN library

Content: kinase-substrate interactions compiled by Cheng and colleagues

Substrates (30):
ACO1 ASAP3 CC2D1A CSDC2 DGCR8 EGFR FAM110A HLCS KCNIP2 MBNL3 MDM2 NUDT4 PAXBP1 PSMA6 PSMA8 PYCR1 RAB5C RUVBL2 S100A11 SCP2 SMAD4 SRXN1 TBC1D22A TIPIN TRIM26
TRIM36 UBE2V1 UBTD2 URI1 ZCCHC2
